# galactosylceramidase activity

Organism: Sus scrofa
Source: Gene Ontology annotations
Aspect: molecular function
Evidence codes: IBA biological aspect of ancestor; IEA electronic annotation; ISS sequence or structural similarity

Catalysis of the reaction: D-galactosyl-N-acylsphingosine + H2O = D-galactose + N-acylsphingosine.

Genes annotated directly (5):
- LCTL (lactase like): enables, IEA
- GALC (galactosylceramidase): enables, IEA; IBA
- GBA2 (glucosylceramidase beta 2): enables, IEA
- GBA1 (glucosylceramidase beta 1): enables, IEA; ISS
- GBA3 (glucosylceramidase beta 3): enables, IEA

Identifier: GO:0004336
Parent terms: is a glycosylceramidase activity
